# SCLC downregulated genes

Organism: Homo sapiens
Source: Enrichr library Enrichr Users Contributed Lists 2020
Set type: gene lists contributed by users
Resource: https://maayanlab.cloud/Enrichr

Genes (212):
A2M, ABCA8, ABI3BP, ACTA2, ADAMTS1, ADAMTS8, ADAMTS9, ADGRD1, ADGRE2, ADGRE5, ADH1A, ADH1B, ADH1C, ADRB1, ADRB2, AGER, ALDH2, ALPL, ANPEP, AOC3, AOX1, AQP1, AREG, ATP2C2, AXL,
BHLHE40, BMP2, C7, CA2, CALCRL, CAT, CAV1, CCL2, CD302, CD36, CD55, CD74, CD93, CDH5, CES1, CES1P1, CFD, CFH, CH25H, CHRDL1, CLEC3B, COLEC12, CPA3, CPED1, CRIM1,
CRISPLD2, CSRNP1, CX3CL1, CXCL1, CXCL12, CXCL17, CXCL2, CXCL3, CYBRD1, CYP4B1, DAAM2, DKK3, DMBT1, DPT, DUOX1, DUSP1, DUSP5, EDNRA, EDNRB, EFEMP1, EGR1, EMP1, EMP3, EPAS1, EPHA2,
ERG, FAM107A, FAM216B, FBLN5, FBP1, FCN1, FCN2, FHL1, FHL5, FMO2, FMOD, FOLR1, FOS, FOSB, FOXF1, G0S2, GADD45B, GFPT2, GPD1L, GPM6A, GPRC5A, GPX3, HAS2, HBEGF, HLA-DRB1,
HLA-DRB3, HLA-DRB4, HLA-DRB5, HSPB8, ICAM1, IER3, IFITM2, IFITM3, IGFBP4, IL1R1, IL33, IL6, INMT, ITGA8, JDP2, JUNB, KIAA0040, KLF2, KLF9, LAMA2, LAMB2, LATS2, LDB2, LIF, LMNA,
LMOD1, LRRC32, LTBP2, MAMDC2, MAOA, MFAP4, MGP, MMP2, MRGPRF, MSLN, MYADM, MYH11, MYL9, MYOCD, NEXN, NFKBIA, NFKBIZ, NNMT, NOSTRIN, NR4A1, NTN4, OLFML3, OSR1, PDGFA, PGM5,
PKDCC, PMP22, PODN, PRELP, PTGDS, PTGS2, RASL12, RBMS2, RBMS3, RGCC, RHOB, RNASE1, RNASE4, RND1, RRAD, RRAS, S100A4, S1PR1, SAMD4A, SCGB3A1, SCN7A, SELP, SERPINA1, SERPINA3, SERPINB1,
SERPINE1, SERPING1, SFTPA1, SFTPA2, SGMS2, SLC22A3, SLC34A2, SLCO2A1, SLIT3, SLPI, SOCS3, SOX7, SPARCL1, SRPX, STEAP4, SUSD2, SYNE1, SYNPO2, TAGLN, TCF21, TGFBR2, TGM2, THBS1, TIMP3, TMBIM1,
TNFSF13, TNNC1, TNS1, TPSAB1, TPSB2, TSC22D3, TTN, VIM, VWF, WFDC1, ZBTB16, ZFP36
